midgut primordium
Drosophila melanogaster, Alliance of Genome Resources curated wild-type expression

Any primordium that is a precursor of all or some part of the larval or adult midgut.

Identifier: FBbt:00005246
Parent terms: is a primordium
Child terms with annotated genes: embryonic/larval midgut primordium (1419); embryonic primordium of adult posterior midgut (3); embryonic primordium of adult anterior midgut (4)
Further genes annotated only to more specific terms: 1404

Genes expressed here (26):
- asRNA:CR46469 (antisense RNA:CR46469): (embryonic stage 9, RNA in situ) PMID:30393032
- ATPsynbeta (ATP synthase, beta subunit): (embryonic stage 10, RNA in situ) PMID:16120280; (embryonic stage 8, RNA in situ) PMID:16120280; 3 more
- by (blistery): (embryonic stage 14, RNA in situ) PMID:15030759
- CaMKII (Calcium/calmodulin-dependent protein kinase II): (embryonic stage 13, RNA in situ) PMID:10403830
- CASK (CASK): (embryonic stage 13, immunohistochemistry) PMID:11409895; (embryonic stage 14, immunohistochemistry) PMID:11409895
- Dgkepsilon (Diacyl glycerol kinase epsilon): (embryonic stage 13, RNA in situ) PMID:11336805
- Fak (Focal adhesion kinase): (embryonic stage 13, RNA in situ) PMID:10611323; (embryonic stage 13, immunohistochemistry) PMID:10585440
- fz4 (frizzled 4): (embryonic stage 13, RNA in situ) PMID:11335117; (embryonic stage 14, RNA in situ) PMID:11335117
- GLaz (Glial Lazarillo): (embryonic stage 14, RNA in situ) PMID:10949044; (embryonic stage 13, RNA in situ) PMID:10949044
- GstD1 (Glutathione S transferase D1): (embryonic stage 15, RNA in situ) PMID:10646799; (embryonic stage 13, RNA in situ) PMID:10646799; 2 more
- lab (labial): (embryonic stage 11, immunohistochemistry) PMID:1973634
- lncRNA:CR46450 (long non-coding RNA:CR46450): (embryonic stage 10, RNA in situ) PMID:30393032
- mira (miranda): (embryonic stage 15, protein expression) PMID:9403694; (extended germ band stage, protein expression) PMID:9403694; 12 more
- mod (modulo): (embryonic stage 10, RNA in situ) PMID:12834864; (embryonic stage 11, RNA in situ) PMID:12834864
- NLaz (Neural Lazarillo): (embryonic stage 13, RNA in situ) PMID:10949044
- Pdp1 (PAR-domain protein 1): (embryonic stage 14, RNA in situ) PMID:9409684
- raw (raw): (early extended germ band stage, northern) PMID:10518507; (embryonic stage 11, northern) PMID:10518507; 5 more
- shakB (shaking B): (embryonic stage 13, RNA in situ) PMID:10440730; (embryonic stage 15, RNA in situ) PMID:10440730; 1 more
- shg (shotgun): (embryonic stage 12, RNA in situ) PMID:8598295; (dorsal closure stage, RNA in situ) PMID:8598295; 5 more
- Smyd4-1 (SET and MYND domain containing, class 4, member 1): (embryonic stage 9, RNA in situ) PMID:26230726
- Smyd4-4 (SET and MYND domain containing, class 4, member 4): (embryonic stage 9, RNA in situ) PMID:26230726
- Sps1 (Selenophosphate synthetase 1): (early extended germ band stage, RNA in situ) PMID:9398525; (embryonic stage 14, RNA in situ) PMID:9398525; 14 more
- Sps2 (Selenophosphate synthetase 2): (gastrula stage, northern) PMID:11258485
- Taf10b (TBP-associated factor 10b): (embryonic stage 13, immunohistochemistry) PMID:10669741; (embryonic stage 12, immunohistochemistry) PMID:10669741; 3 more
- vtd (verthandi): (embryonic stage 10, northern) PMID:10854781
- Wnt10 (Wnt oncogene analog 10): (embryonic stage 13, RNA in situ) PMID:11335117; (embryonic stage 14, RNA in situ) PMID:11335117
